Organism: Mus musculus (genes given as human orthologs)
Source: Harmonizome dataset ChEA Transcription Factor Binding Site Profiles
Set type: transcription factor binding site profile
Association: gene-transcription factor binding site profile associations from low-throughput or high-throughput transcription factor functional studies
Measurement: association by data aggregation

Genes (120):
PIAS4, SLC7A2, MDGA2, CROCC, TRMT11, FBXL20, BPHL, ANKRD54, AJAP1, IKBKE, DTX4, PTPRE, RBMX, FBXO36, SYT1, AARS2, TIMP2, NPM1, DSCAM, TFAP4, TM9SF1, CAMSAP2, NDUFS8, TG, SAMD4A,
CNOT3, CALY, FBXL18, SFR1, ZNF24, CHST8, ACP1, GRIK4, NCAM2, EPRS1, GDF10, CARF, ATP6V0E1, TOX, NT5M, CAMTA1, MZT1, BZW1, FAH, PRKN, B4GALNT4, SPOCK1, BICDL1, PPP1R15B, NFXL1,
EVI5L, SRP68, PIK3IP1, EIF4ENIF1, CAMK2N1, ZNF574, CDH5, CEP57, KDM1A, DXO, TSPYL2, LY6H, MUL1, IP6K2, NUB1, TKFC, COPS5, TENM4, DYRK2, MAP3K3, MT-ATP6, DNAJC9, CORO2B, FHIT, ATP5F1D,
SNTB2, SRPK2, AP1G1, TPM1, ZMAT1, EPHA3, LIMK2, DNAJC7, NUDCD1, MARK3, CYB5R3, SALL2, VIRMA, USB1, ERG, NKX2-1, MCUR1, MAML2, EPHA6, MORN1, SLC8A3, CDK5RAP3, NUDT7, SHROOM3, NSG2,
NCLN, SOS1, ARHGAP20, MAP4K4, ABHD17C, SCRIB, CACNG2, ATP1A3, PTPRS, COX20, PARS2, YWHAQ, ITGB1BP1, ZNF622, POLR3G, PRKAR1A, TP63, SPON1, SFI1, GPR108

Set: CDKN2AIP-20523734-CORTICAL_NEURONS-MOUSE
Study: PMID:20523734
